Organism: Aspergillus nidulans FGSC A4
Source: Gene Ontology annotations
Aspect: cellular component
Evidence codes: IBA biological aspect of ancestor; IEA electronic annotation

Genes annotated directly (1):
- ANIA_00946 (mRNA-binding ribosome synthesis protein NOC2): part of, IBA; IEA

GO term: Noc1p-Noc2p complex
A heterodimer associated with 90S and 66S preribosomes. Predominantly, but not exclusively, nucleolar; involved in ribosomal large subunit biogenesis.
Identifier: GO:0030690
Parent terms: is a Noc complex; part of 90S preribosome; part of preribosome, large subunit precursor
